Relations of Homo sapiens NOL4L in MSigDB transcription factor motif sets, through Pathway Commons

NOL4L has its expression controlled by ALX1; AR; ATP12A; BPTF; CEBPB; CRX; CUX1; FOXA1; FOXJ2; FOXO4; GATA1; GFI1; HNF1A; IRF8; JUN; MAF; MAX; MAZ; MEIS1; MYB; MYC; MYOD1; NFE2L2; NR1H4; NR6A1.
NOL4L has its expression controlled by PAX2; PAX3; PAX5; POU2F1; POU3F2; PRRX2; PTF1A; REPIN1; RUNX1; RUNX2; RXRA; SOX9; SP1; SREBF1; STAT5B; TCF3; TRAF4; VSX1; ZEB1; ZHX2.